aromatic L-amino acid decarboxylase deficiency
Caenorhabditis elegans, Alliance of Genome Resources disease annotations

An inherited metabolic disorder that is characterized by reduced production of serotonin and dopamine resulting in hypotonia, hypokinesia, ptosis oculogyric crises, and signs of autonomic dysfunction, and has material basis in autosomal recessive inheritance of homozygous or compound heterozygous mutation in the dopa decarboxylase gene (DDC) on chromosome 7p12.

Identifier: DOID:0090123
Synonyms: AADCD; AADC deficiency; aromatic amino acid decarboxylase deficiency; DDC deficiency; deficiency of aromatic-L-amino-acid decarboxylase; DOPA decarboxylase deficiency
Parent terms: is a amino acid metabolic disorder
Evidence codes: IEA electronic annotation

Associated genes (3):
- bas-1 (Aromatic-L-amino-acid decarboxylase): implicated via orthology, IEA based on DDC (Hsa), Ddc (Mmu)
- basl-1 (Aromatic-L-amino-acid decarboxylase): implicated via orthology, IEA based on DDC (Hsa), Ddc (Mmu)
- tdc-1 (Tyrosine decarboxylase): implicated via orthology, IEA based on DDC (Hsa), Ddc (Mmu)
